# VDAC1

Organism: Homo sapiens
Source: miEAA, NPInter precursor

microRNAs (2):
hsa-mir-320a hsa-mir-1301
